Organism: Homo sapiens
Source: Harmonizome dataset Pathway Commons Protein-Protein Interactions
Set type: interacting protein
Association: protein-protein associations from low-throughput or high-throughput protein-protein interaction data
Measurement: association by data aggregation

Genes (98):
GEMIN2, GEMIN4, HLA-B, CPSF2, STAG2, KPNA4, SRSF4, RNPS1, SLBP, RANBP2, SNRPB, GEMIN6, RAB3GAP2, GCKR, NUP35, NUP62, ALYREF, CDK1, U2AF2, NXF1, SEH1L, MAGOH, TP53RK, PATJ, NUP107,
RBM8A, GEMIN7, SRSF9, UBC, XPO1, SNRPD3, RAN, SRSF7, NUP37, ISG15, NUP88, NUP188, KPNA3, GEMIN5, KPNB1, GON7, SEC13, SNRPE, NUP85, UBD, CPSF3, AHCTF1, SRSF6, UPF3B, CCNB2,
SNRPD2, CDC40, SRSF2, DDB1, CPSF1, CCNB1, EIF4E, SNUPN, NEK7, LGALS3BP, NUP93, KPNA2, NEK6, U2AF1, DDX20, NUP160, TPRKB, KPNA5, IPO8, NEK9, OSGEP, NCBP2, DCTN2, SNRPF, NCBP1,
SRSF1, SRSF5, DHX38, SNRPD1, AGO2, NUP98, SRSF3, SMS, SUMO1, LAGE3, SNRPG, PHAX, KPNA1, POM121, SRSF11, GCK, SRRM1, NUP155, ESPL1, SMN2, CUL4A, NUP205, NUP133

Gene list: NUP43
nucleoporin 43kDa. Bidirectional transport of macromolecules between the cytoplasm and nucleus occurs through nuclear pore complexes (NPCs) embedded in the nuclear envelope. NPCs are composed of subcomplexes, and NUP43 is part of one such subcomplex, Nup107-160 (Loiodice et al., 2004 [PubMed 15146057]).[supplied by OMIM, Mar 2008] (NCBI Entrez Gene Database, 348995)
Link: http://www.ncbi.nlm.nih.gov/gene/348995
